Organism: Homo sapiens
Source: Harmonizome dataset GO Cellular Component Annotations
Set type: cellular component
Association: gene-cellular component associations from curated gene annotations
Measurement: association by literature curation

Genes (29):
ITGB4, CD34, ITGA6, TF, SLC23A2, MYO1A, CLDN4, LDLRAP1, P2RY12, PKD2, ANK3, CLCA2, TEK, MET, AQP5, SLC23A1, SLC27A5, AQP1, ITGA9, BMPR2, KCNQ4, OSCP1, MYO1C, TACSTD2, C5AR2,
DST, SHROOM4, MUC20, ERBIN

Set: basal plasma membrane
The region of the plasma membrane located at the basal end of the cell. Often used in reference to animal polarized epithelial membranes, where the basal membrane is the part attached to the extracellular matrix, or in plant cells, where the basal membrane is defined with respect to the zygotic axis. (Gene Ontology, GO_0009925)
Link: http://amigo.geneontology.org/amigo/term/GO:0009925
